# positive regulation of substrate adhesion-dependent cell spreading

Organism: Mus musculus
Source: Gene Ontology annotations
Aspect: biological process
Evidence codes: IBA biological aspect of ancestor; IDA direct assay; IEA electronic annotation; IGI genetic interaction; IMP mutant phenotype; ISO sequence orthology; ISS sequence or structural similarity

Any process that activates or increases the frequency, rate or extent of substrate adhesion-dependent cell spreading.

Genes annotated directly (14):
- Arpc2 (actin related protein 2/3 complex, subunit 2): acts upstream of or within, IMP PMID:22689987
- Braf (B-Raf proto-oncogene, serine/threonine kinase): acts upstream of or within, IMP (positively regulates substrate adhesion-dependent cell spreading) PMID:15199148
- Carmil1 (capping protein regulator and myosin 1 linker 1): involved in, IMP PMID:16054028; IEA; ISO
- Dab2 (disabled 2, mitogen-responsive phosphoprotein): involved in, IDA PMID:11823414; IMP PMID:15734730; ISO
- Gsk3a (glycogen synthase kinase 3 alpha): involved in, IMP (part of lipopolysaccharide-mediated signaling pathway) PMID:16537926; IEA
- Gsk3b (glycogen synthase kinase 3 beta): involved in, IMP (part of lipopolysaccharide-mediated signaling pathway) PMID:16537926; IEA
- Has2 (hyaluronan synthase 2): involved in, ISO; IEA
- Itgb3 (integrin beta 3): acts upstream of or within, IMP PMID:22984613
- Mdk (midkine): involved in, IMP PMID:16901907
- Net1 (neuroepithelial cell transforming gene 1): acts upstream of or within, IDA PMID:23184663
- Prex1 (phosphatidylinositol-3,4,5-trisphosphate-dependent Rac exchange factor 1): acts upstream of or within, IGI with Vav1 PMID:21178006
- Pxn (paxillin): involved in, IMP (part of lipopolysaccharide-mediated signaling pathway) PMID:16537926
- Triobp (TRIO and F-actin binding protein): acts upstream of or within, IDA PMID:11148140; ISO | involved in, IBA
- Unc13d (unc-13 homolog D): involved in, IMP (occurs in platelet) PMID:22589474

Genes annotated directly: involved in, IEA; ISO (13):
- S100a10 (S100 calcium binding protein A10 (calpactin))
- Calr (calreticulin)
- Apoa1 (apolipoprotein A-I)
- Rac1 (Rac family small GTPase 1)
- Myadm (myeloid-associated differentiation marker)
- Crkl (Crk like proto-oncogene, adaptor protein)
- P4hb (prolyl 4-hydroxylase, beta polypeptide)
- Rreb1 (ras responsive element binding protein 1)
- Fermt2 (fermitin family member 2)
- Ilk (integrin linked kinase)
- Abl1 (Abl proto-oncogene 1, non-receptor tyrosine kinase)
- Nrp1 (neuropilin 1)
- Olfm4 (olfactomedin 4)

Genes annotated directly: involved in, ISS; IEA; ISO (6):
Cdc42, Crk, Dock5, Myoc, Rac3, Tesk1

Genes annotated directly: involved in, ISO (6):
Flna, Enpp2, Dbn1, Hpse, Lims1, Dnm2

Genes annotated directly: involved in, ISS; ISO (6):
Cspg5, C1qbp, Dock1, Cass4, Cib1, Nedd9

Identifier: GO:1900026
Synonyms: positive regulation of cell spreading during cell substrate adhesion; positive regulation of substrate adhesion dependent cell spreading; up regulation of cell spreading during cell substrate adhesion; up regulation of substrate adhesion dependent cell spreading
Parent terms: is a positive regulation of cell-substrate adhesion; is a regulation of substrate adhesion-dependent cell spreading
Regulates: positively regulates substrate adhesion-dependent cell spreading
